protein localization to synapse
Drosophila melanogaster, Gene Ontology annotations

Any process in which a protein is transported to, and/or maintained at the synapse, the junction between a nerve fiber of one neuron and another neuron or muscle fiber or glial cell.

Identifier: GO:0035418
Synonyms: protein localisation to synapse
Parent terms: is a protein localization to cell junction
Child terms with annotated genes: protein localization to postsynapse (2); gephyrin clustering involved in postsynaptic density assembly (1); protein localization to presynapse (2)
Aspect: biological process
Evidence codes: IBA biological aspect of ancestor; IMP mutant phenotype

Genes annotated directly (3):
- dlg1 (discs large 1): involved in, IBA
- Rich (RIC1 homolog): involved in, IMP PMID:21835342; IBA
- stau (staufen): involved in, IMP PMID:24951879; IBA

Further genes annotated to more specific terms (5):
Grip, Git, Nrx-1, Sec5, scrib
